Organism: Homo sapiens
Source: GeneSigDB
Tissue: Leukemia
Study organism: Human
Platform: affy_U133A
Source paper: PMID 16423987, SuppTable3c1

Genes (33):
- HMGA1 (high mobility group AT-hook 1)
- CAPG (capping actin protein, gelsolin like)
- IL17RB (interleukin 17 receptor B)
- BCL11A (BCL11 transcription factor A)
- RASGRP1 (RAS guanyl releasing protein 1)
- RUNX1 (RUNX family transcription factor 1)
- RP1-170O19.21
- IL4R (interleukin 4 receptor)
- MEIS1 (Meis homeobox 1)
- MEF2D (myocyte enhancer factor 2D)
- IFNGR2 (interferon gamma receptor 2)
- CCND2 (cyclin D2)
- ZFP36 (ZFP36 zinc finger CCCH-type)
- SOX4 (SRY-box transcription factor 4)
- PXN (paxillin)
- HRAS (HRas proto-oncogene, GTPase)
- MYC (MYC proto-oncogene, bHLH transcription factor)
- NOTCH1 (notch receptor 1)
- PIM1 (Pim-1 proto-oncogene, serine/threonine kinase)
- MYB (MYB proto-oncogene, transcription factor)
- PAX5 (paired box 5)
- NF1 (neurofibromin 1)
- NFKBIA (NFKB inhibitor alpha)
- TSPOAP1 (TSPO associated protein 1)
- DNAJC6 (DnaJ heat shock protein family (Hsp40) member C6)
- GFI1 (growth factor independent 1 transcriptional repressor)
- CORO1A (coronin 1A)
- RASGRP2 (RAS guanyl releasing protein 2)
- E2F2 (E2F transcription factor 2)
- SMAD3 (SMAD family member 3)
- GNA12 (G protein subunit alpha 12)
- CRIP2 (cysteine rich protein 2)
- HOXA7 (homeobox A7)

Signature: Leukemia_Erkeland06_107genes
Supplementary Table 3c. Genes present in VIS identified in the BXH2 model and differentially expressed in the adult AML dataset.
